Organism: Homo sapiens
Source: GenCC gene-disease validity submissions

Genes (1):
- VPS13C (vacuolar protein sorting 13 homolog C): moderate (autosomal recessive, Genomics England PanelApp); strong (autosomal recessive, Labcorp Genetics (formerly Invitae)) PMID:26942284 PMID:28137300; strong (autosomal recessive, PanelApp Australia) PMID:26942284 PMID:28862745

Disease: autosomal recessive early-onset Parkinson disease 23
Identifier: MONDO:0014796
